GO term: morphogenesis of an epithelium
Species: Sus scrofa
Database: Gene Ontology annotations
Description: The process in which the anatomical structures of epithelia are generated and organized. An epithelium consists of closely packed cells arranged in one or more layers, that covers the outer surfaces of the body or lines any internal cavity or tube.
Identifier: GO:0002009
Synonyms: epithelium morphogenesis
Parent terms: is a tissue morphogenesis; part of epithelium development
Child terms with annotated genes: morphogenesis of a polarized epithelium (15); morphogenesis of an epithelial sheet (23); morphogenesis of an endothelium (2); morphogenesis of embryonic epithelium (28); epidermis morphogenesis (11); convergent extension (3); epithelial tube morphogenesis (83); morphogenesis of an epithelial fold (1); dichotomous subdivision of an epithelial terminal unit (2); prostate gland epithelium morphogenesis (1); morphogenesis of a branching epithelium (34); renal vesicle morphogenesis (7); nephron epithelium morphogenesis (27); thymus epithelium morphogenesis (2)
Aspect: biological process
Evidence codes: IBA biological aspect of ancestor; IEA electronic annotation

Genes annotated directly (1):
- KRT12 (keratin 12): involved in, IBA; IEA

Genes annotated directly: involved in, IBA (27):
DAG1, GREB1, GREB1L, KRT10, KRT15, KRT17, KRT19, KRT23, KRT24, KRT25, KRT26, KRT27, KRT28, KRT32, KRT34, KRT35, KRT39, KRT40, LOC100515166, LOC100516036, LOC100623387, LOC100737030, LOC110255272, LOC110255312, SOX10,
SOX8, SOX9

Genes annotated directly: involved in, IEA (4):
LAMA1 TIMELESS TNC VCL

Further genes annotated to more specific terms (126):
ACTB, ACTG1, ADAM17, AIRE, APLNR, ARHGAP24, ARHGAP35, ASB2, BMP4, BMP7, BRSK1, BTBD7, CCDC40, CD44, CDC42, CELSR1, COL4A1, COL5A1, CTNNB1, CTSH, CTSZ, DDR1, DEAF1, DLL1, DLL4,
DLX3, DNAAF1, DSC1, DVL1, DVL2, EDNRA, ENG, EPHA2, FGF1, FGF10, FLRT3, FOXD1, FOXH1, FOXN1, FUZ, GATA3, GATA4, GDF2, GDNF, GREM1, HBEGF, HES1, HES5, HS3ST3A1, HS3ST3B1,
IFT54, IHH, INTU, IRX1, IRX2, IRX3, ITGA5, KDF1, KDR, KDSR, KIF26B, KRT71, LGR4, LHX1, LIN7C, LOC106504268, LRP2, MEF2C, MESP1, MET, MKS1, MMP12, MMP14, MTHFD1L, MYO9A,
NKD1, NKX2-1, NOTCH1, NPHP3, NRARP, OSR1, PAFAH1B1, PALS1, PAX2, PDCD10, PDPN, PERP, PHACTR4, PKD1, PKD2, PLET1, PLXNB2, PRICKLE1, RALA, RASIP1, RHBDF2, RHOA, SALL1, SCRIB, SEMA3E,
SEMA4C, SFRP2, SH3BP1, SIX2, SLIT2, SMO, SOX11, SOX17, SYNE4, TBX18, TBX20, TCF21, TGFB1, TGFB2, TIE1, TMEM59L, TRAF6, VANGL2, VASP, VEGFA, WNK4, WNT10A, WNT11, WNT7A, WT1,
ZDHHC7
